Organism: Xenopus laevis
Source: Alliance of Genome Resources disease annotations
Evidence codes: IEA electronic annotation

Associated genes (1):
- otulin.S (OTU deubiquitinase with linear linkage specificity S homeolog): implicated via orthology, IEA based on OTULIN (Hsa)

Disease: autosomal recessive autoinflammation, panniculitis, and dermatosis syndrome
An autoinflammation, panniculitis, and dermatosis syndrome characterized by neonatal onset of recurrent fever, erythematous rash with painful nodules, painful joints, and lipodystrophy and has material basis in homozygous or compound heterozygous loss-of-function mutation in the OTULIN gene on chromosome 5p15.
Identifier: DOID:0080163
Synonyms: AIPDS; AIPDSB; infantile-onset periodic fever-panniculitis-dermatosis syndrome; ORAS; OTULIN-autoinflammatory syndrome; OTULIN-related autoinflammatory syndrome
Parent terms: is a autosomal recessive disease; is a autoinflammation, panniculitis, and dermatosis syndrome; is a Hereditary Autoinflammatory Diseases
